GO term: metaphase chromosome alignment
Species: Xenopus laevis
Database: Gene Ontology annotations
Description: A chromosome localization process whereby chromosomes are positioned in a specific order and orientation at the metaphase plate (spindle equator), during chromosome segregation. This alignment ensures that each daughter cell will receive the correct number of chromosomes during cell division.
Identifier: GO:0051310
Parent terms: is a chromosome localization; part of nuclear chromosome segregation
Child terms with annotated genes: mitotic metaphase chromosome alignment (12); attachment of spindle microtubules to kinetochore (11)
Aspect: biological process
Evidence codes: IDA direct assay; IEA electronic annotation; ISS sequence or structural similarity

Genes annotated directly (8):
- kif2c.S (kinesin family member 2C S homeolog): acts upstream of or within, ISS
- mre11.L (MRE11 homolog, double strand break repair nuclease L homeolog): acts upstream of or within, IDA PMID:23434370
- nbn.L (nibrin L homeolog): acts upstream of or within, IDA PMID:23434370
- ndc80.S (NDC80 kinetochore complex component S homeolog): acts upstream of or within, ISS
- rad50.L (RAD50 homolog, double strand break repair protein L homeolog): acts upstream of or within, IDA PMID:23434370; IEA
- rad50.S (RAD50 homolog, double strand break repair protein S homeolog): acts upstream of or within, IDA PMID:23434370; IEA
- rbbp8.L (retinoblastoma binding protein 8 L homeolog): acts upstream of or within, IDA PMID:23434370
- sack1d.L (scaffolding CK1 anchoring protein D L homeolog): acts upstream of or within, ISS

Further genes annotated to more specific terms (13):
cul3.L ska3.L eml4.S znf207.S seh1l.L spdl1.S spdl1.L cenpe.L seh1l.S ndc80.L cep57l1.L cul3.S champ1.S
